Relations of Homo sapiens PLD1 in MSigDB transcription factor motif sets, through Pathway Commons

PLD1 has its expression controlled by FOXO4; GCM1.